Organism: Homo sapiens
Source: Gene Ontology annotations
Aspect: biological process
Evidence codes: IDA direct assay; IEA electronic annotation; IGI genetic interaction; IMP mutant phenotype; ISS sequence or structural similarity; NAS non-traceable author statement

Genes annotated directly (27):
- RELA (RELA proto-oncogene, NF-kB subunit): involved in, IMP (has input RNAcentral:URS0000668584_9606; part of cellular response to vascular endothelial growth factor stimulus; occurs in endothelial cell of umbilical vein; has input RNAcentral:URS0000668584_9606; part of cellular response to tumor necrosis factor) PMID:23878390
- SOX9 (SRY-box transcription factor 9): involved in, IDA (has input RNAcentral:URS00005A4FBF_9606) PMID:26687115
- RARA (retinoic acid receptor alpha): involved in, IMP (has input RNAcentral:URS0000233054_9606; part of cellular response to retinoic acid) PMID:28122350
- SMAD3 (SMAD family member 3): involved in, IMP (occurs in endothelial cell of umbilical vein; has input RNAcentral:URS0000353492_9606) PMID:32141990
- YY1 (YY1 transcription factor): involved in, IEA
- PPARD (peroxisome proliferator activated receptor delta): involved in, ISS; IEA
- TNF (tumor necrosis factor): acts upstream of, NAS (has input RNAcentral:URS00004C46CF_9606; occurs in endothelial cell of umbilical vein) PMID:23878390
- NCOR2 (nuclear receptor corepressor 2): involved in, IMP (has input RNAcentral:URS0000245997_9606; has input RNAcentral:URS000075C381_9606; part of cellular response to estrogen stimulus) PMID:20388878; IEA
- APP (amyloid beta precursor protein): involved in, IDA (has input RNAcentral:URS000070E91B_9606) PMID:24827165; IDA (has input RNAcentral:URS000075C8DF_9606; occurs in neuroblast (sensu Vertebrata)) PMID:25152461
- NFIB (nuclear factor I B): involved in, IMP PMID:18384814
- ESR1 (estrogen receptor 1): involved in, IMP (has input RNAcentral:URS000077BBBB_9606; has input RNAcentral:URS0000245997_9606; part of cellular response to estrogen stimulus) PMID:20388878
- PPARA (peroxisome proliferator activated receptor alpha): involved in, IDA (has input VMP1) PMID:21636785
- ZNF512B (zinc finger protein 512B): involved in, IDA PMID:20639536
- POU5F1 (POU class 5 homeobox 1): involved in, IDA (has input RNAcentral:URS0000527F89_9606; part of negative regulation of miRNA-mediated gene silencing) PMID:19409607
- BMP4 (bone morphogenetic protein 4): involved in, IDA (has input RNAcentral:URS00006A5ABA_9606; occurs in endothelial cell of artery; occurs in coronary artery; has input RNAcentral:URS00006A5ABA_9606; occurs in endothelial cell of umbilical vein) PMID:28124060
- VEGFA (vascular endothelial growth factor A): acts upstream of, NAS (has input RNAcentral:URS00004C46CF_9606; occurs in endothelial cell of umbilical vein) PMID:23878390
- SRF (serum response factor): involved in, ISS; IEA
- HIF1A (hypoxia inducible factor 1 subunit alpha): involved in, IMP (occurs in mesenchymal stem cell of adipose tissue; has input RNAcentral:URS0000574A2C_9606) PMID:31368162
- NFATC4 (nuclear factor of activated T cells 4): involved in, IGI with NFATC3 (has input RNAcentral:URS000023C301_9606; has input RNAcentral:URS000075C1BF_9606; has input RNAcentral:URS000075C05A_9606) PMID:23543060
- LILRB4 (leukocyte immunoglobulin like receptor B4): involved in, IDA (has input VMP1; has input RNAcentral:URS00001C4928_9606) PMID:22387553
- TGFB1 (transforming growth factor beta 1): acts upstream of, NAS (has input RNAcentral:URS00006A04D9_9606; has output RNAcentral:URS000058BB84_9606; part of epithelial to mesenchymal transition) PMID:26451614 | involved in, IMP (has input RNAcentral:URS0000272A3D_9606; causally upstream of positive regulation of canonical Wnt signaling pathway) PMID:25605017
- NFATC3 (nuclear factor of activated T cells 3): involved in, IGI with NFATC4 (has input RNAcentral:URS000023C301_9606; has input RNAcentral:URS000075C1BF_9606; has input RNAcentral:URS000075C05A_9606) PMID:23543060
- REST (RE1 silencing transcription factor): involved in, IMP (occurs in ventricular cardiac muscle cell; has input RNAcentral:URS0000347D0F_9606) PMID:33108349
- PDGFB (platelet derived growth factor subunit B): involved in, IDA (has input RNAcentral:URS00009C6035_9606; occurs in vascular associated smooth muscle cell) PMID:26493107
- NCOR1 (nuclear receptor corepressor 1): involved in, IMP (has input RNAcentral:URS0000245997_9606; has input RNAcentral:URS000075C381_9606; part of cellular response to estrogen stimulus) PMID:20388878; IEA
- TWIST1 (twist family bHLH transcription factor 1): involved in, IDA (has input RNAcentral:URS0000316FA5_9606; occurs in liver) PMID:27027434
- PPARG (peroxisome proliferator activated receptor gamma): acts upstream of or within, IDA (has input RNAcentral:URS000075B7E4_9606; occurs in macrophage; part of positive regulation of cholesterol efflux) PMID:24751522 | involved in, IMP (has input RNAcentral:URS00000AF93C_9606; occurs in smooth muscle cell of the pulmonary artery) PMID:28522568

GO term: negative regulation of miRNA transcription
Any process that stops, prevents or reduces the frequency, rate or extent of microRNA (miRNA) gene transcription.
Identifier: GO:1902894
Synonyms: down regulation of pri-miRNA transcription from RNA polymerase II promoter; down-regulation of pri-miRNA transcription from RNA polymerase II promoter; downregulation of pri-miRNA transcription from RNA polymerase II promoter; negative regulation of microRNA gene transcription; negative regulation of miRNA gene transcription; negative regulation of pri-miRNA transcription by RNA polymerase II
Parent terms: is a negative regulation of DNA-templated transcription; is a regulation of miRNA transcription; is a negative regulation of miRNA metabolic process
Regulates: negatively regulates miRNA transcription
